Structure: cloacal epithelium
Species: Mus musculus
Database: Alliance of Genome Resources curated wild-type expression
Description: The cloacal epithelium (cle) (syn: cloacal endoderm) (TS:17-TS:20) is derived from endoderm and lines the cloacal cavity. It is marked by Shh and Cdh1 and lines the cloacal lumen. The cloacal epithelium gives rise to the urogenital sinus epithelium, hindgut epithelium and the urethral plate epithelium.
Identifier: EMAPA:27577
Parent terms: is a urinary system epithelium; is a genitourinary system epithelium; part of cloaca
Aspect: anatomical structure

Genes expressed here (7):
- Apcdd1 (adenomatosis polyposis coli down-regulated 1): (TS17, RNA in situ)
- Krt5 (keratin 5): (TS19, RNA in situ)
- Cdh1 (cadherin 1): (TS20, immunohistochemistry) PMID:25968320; (TS18, immunohistochemistry) PMID:25968320
- Trp63 (transformation related protein 63): (TS19, immunohistochemistry) PMID:15922574
- Foxa1 (forkhead box A1): (TS19, RNA in situ) PMID:32645357; (TS20, RNA in situ) PMID:32645357; 1 more
- Shh (sonic hedgehog signaling molecule): (TS19, RNA in situ) PMID:17202190; (TS17, RNA in situ) PMID:22223620; 2 more
- Foxa2 (forkhead box A2): (TS20, RNA in situ) PMID:32645357; (TS19, RNA in situ) PMID:32645357; 1 more
